NHLH2 (nescient helix-loop-helix 2)
Homo sapiens, ChEA3 tissue library, heart

Content: genes co-expressed with the factor in samples of this tissue

Co-expressed genes (300):
ARHGDIB, ST13P13, HNRNPA3P4, RP11-1109M24.7, LAMTOR5P1, ADGRE3, NBPF2P, RP3-369A17.6, CD300A, OOSP1, RP11-231P20.2, HPSE, ALOX15, RAB27A, NFAM1, C9orf40, GLI1, PRICKLE3, ADGRE1, IKZF1, PFKFB4, TIFA, PTENP1, SPATA18, CCSAP,
CORO1A, ARAP1, ZNF514, IL16, ZFYVE27, CLC, PTPN18, SIGLEC10, TOP3A, RTN3, RSL24D1, SAMD9L, MACO1, SENP6, LYN, PROCR, UBA7, SUOX, CNOT8, GLRX5, CDS2, USP15, DTX3L, TLCD4, PIK3AP1,
GTF2A1, UBQLN4, GLIPR2, MIDN, FGD5, MGAM, DCUN1D1, SPOPL, DDX39A, RAB3GAP2, MCMBP, ZNF217, TRA2A, TACC3, KDM7A, TMEM87B, SORL1, TFDP1, TSC1, MAP3K1, TMC5, FTH1P2, UBE2N, ADAM5, P2RY10,
AC019109.1, RP11-424C20.2, BEND2, TMCO5B, IKBKGP1, SP2, ST20, SLCO3A1, KLF2, ZNF136, DKK2, SKINT1L, TATDN1, RNF10, FAU, TLR3, RP11-458D21.5, AC004381.6, SLA2, HERC5, ZNF607, EIF5A2, VAMP8, ELP4, SNURF,
ISLR2, TMCC2, PPIP5K2, ULK1, TSC2, GPCPD1, TMEM123, ST8SIA1, ENTPD4, PF4, NOP56, ABCB6, SNX27, KRI1, ZNF277, SDE2, MTND4P35, MMD, NUMB, CYP27A1, KANSL3, FTH1P10, RBM15, FCGRT, VPS33A,
GRPEL2, AGPAT5, PGGT1B, SLTM, GUCY1B1, PHF20L1, C9orf78, ADO, CAPN15, CLTA, GOSR1, SLC25A37, TBC1D15, ZNF397, TEX264, PRKCB, PEDS1, SIRPA, CISH, CBR1, ERBIN, NCOA3, SEC62, MXD1, PRUNE1,
PLA2G12A, CASP3, HNRNPUL2-BSCL2, SARNP, SSH1, SAFB2, LIG3, ILF2, ACSL4, SFT2D2, TPST2, PEAR1, LACTB, KIDINS220, SMCHD1, TMEM170A, STK38L, NIN, IGF2BP1, PNKD, CCDC92, SCAND3, PNRC1, CELF2, B2M,
SHROOM4, SELL, PPM1A, TAGLN2, H2AC8, LYZ, AP1S2, FYB1, APLP1, ARHGEF40, C6orf62, TSC22D3, PHTF2, PHIP, CADM1, DLEC1, PCF11, IFIT1, DCP2, UBAC1, SRGN, REPS2, CLCN3, NRGN, THOC2,
UBE2A, MLF2, GNA13, MTCO2P12, MAST2, KNL1, RNASEK, SRP9, HERPUD1, TSC22D4, CCNB3P1, RABGGTB, AKIRIN2, ADGRE5, JARID2, STAT5B, USP47, TBC1D14, PPP2R2D, GNA12, BICC1, ZFAND3, TMOD3, UBAP2L, GNPTAB,
ZZZ3, CCDC93, FLII, KPNA1, HINT3, PTPRJ, MAPK6, FAM20B, FOXP1, PRKAR2B, FRMD3, ATG2B, ANKRD28, AKNA, DARS1, PAPOLA, ANKRD12, TMEM50A, NUP133, ZNF75A, MED13L, NMT1, MTSS2, WBP4, CCNL1,
CERK, ANKRD52, PAQR5, NXF1, ALOX12, TUBB1, USP28, CDC5L, CDC42SE2, GXYLT1P2, RP11-1113C11.2, CSTP2, MAGEB5, OR4D10, OR4K15, POTEB2, PRELID3BP2, RP11-14J7.1, RP3-406C18.1, SERPINE4P, SS18L2P2, SSX8P, TAAR2, VN1R74P, RP11-408E5.4,
EEF1A1P37, DAMA-236L13.19, MTND3P19, OR5H1, OR5M8, OR8J1, RP11-247C2.1, RP11-697E23.1, RP11-712C7.2, TRMT112P1, CHMP1AP1, AC098592.6, SIAH1P1, AC011753.6, RPL12P5, RP11-84O12.3, RP13-313G19.2, RP11-90P16.1, MAPKAPK5P1, RP11-737G21.1, OR6K6, RP11-344N17.9, AC023347.2, IGKV2OR22-3, TRBJ2-5
